Relations of Homo sapiens PXDNL in curated interaction databases, through Pathway Commons

PXDNL interacts with CARM1 (BioGRID) [PMID 26344197]; COPS2 (BioGRID) [PMID 33961781]; CSPP1 (BioGRID) [PMID 26186194]; CUL3 (IntAct/BioGRID) [PMID 21145461]; CUTA (BioGRID) [PMID 26344197]; GPS1 (BioGRID) [PMID 33961781]; KBTBD7 (BioGRID) [PMID 33961781]; KCTD17 (BioGRID) [PMID 33961781]; KCTD6 (BioGRID) [PMID 33961781]; KCTD9 (BioGRID) [PMID 33961781]; KLHL10 (BioGRID) [PMID 33961781]; KLHL3 (BioGRID) [PMID 33961781]; OSTF1 (IntAct/BioGRID) [PMID 28514442, 33961781]; PPP1R16B (IntAct/BioGRID) [PMID 28514442]; RHOBTB1 (BioGRID) [PMID 33961781]; SPTAN1 (BioGRID) [PMID 26344197].